Lepus americanus: curated Gene Ontology annotations
Source: UniProt-GOA
Evidence codes: ISS sequence or structural similarity

mitochondrial inner membrane (cellular component, GO:0005743)
- MT-CYB (Cytochrome b): located in, ISS
